Organism: Homo sapiens
Source: miEAA, GO Annotations indirect mature

microRNAs (1):
hsa-miR-125a-5p

microRNA set: interleukin-1 type II receptor antagonist activity (GO:0045353)
